Phenotype: rhombomere 7
Species: Danio rerio
Database: ZFIN single-gene phenotypes, by affected structure or process
Description: Hindbrain segment or neuromere posterior to rhombomere 6.
Identifier: ZFA:0000949
Synonyms: r7
Parent terms: is a rhombomere
Aspect: zebrafish anatomy

Genes whose perturbation gives this phenotype (7):
- aldh1a2 (aldehyde dehydrogenase 1 family, member A2): (physical object quality) aldh1a2<i26/i26> ZDB-PUB-011002-4; (increased length) aldh1a2<i26/i26> ZDB-PUB-011002-4
- rest (RE1-silencing transcription factor): (neuronal cell body mislocalised) rest<sbu29/sbu29>; vu12Tg ZDB-PUB-120907-15
- hoxb1a (homeobox B1a): (has fewer parts of type cranial motor neuron) hoxb1a<um191/+>; hoxb1a<um192/+> ZDB-PUB-140607-12
- vangl2 (VANGL planar cell polarity protein 2): (lacks all parts of type branchiomotor neuron) vangl2<tc240/tc240>; ch100Tg ZDB-PUB-130905-5
- fgfr1a (fibroblast growth factor receptor 1a): (cranial motor neuron decreased amount) AB + MO1-fgfr1a ZDB-PUB-210616-37
- mafba (MAF bZIP transcription factor Ba): (anterior/posterior compartment boundary absent) mafba<b337/b337> (AB) ZDB-PUB-970127-5
- mcm5 (minichromosome maintenance complex component 5): (cranial motor neuron decreased amount) AB + MO1-mcm5 ZDB-PUB-210616-37; (cranial motor neuron absence of anatomical entity) mcm5<zf3604/zf3604> (AB) ZDB-PUB-210616-37
